microRNA set: chr19 1792020 1798764
Species: Gallus gallus
Database: miEAA, miRBase Cluster precursor

microRNAs (2):
- gga-mir-1354
- gga-mir-1587
